Aplasia/Hypoplasia of the phalanges of the toes
Homo sapiens, Human Phenotype Ontology gene annotations

Identifier: HP:0010173
Synonyms: Absent/small toe bones; Absent/underdeveloped toe bones
Parent terms: is a Aplasia/Hypoplasia involving bones of the feet; is a Abnormal toe phalanx morphology
Child terms with annotated genes: Aplasia/Hypoplasia of the phalanges of the hallux (9); Aplasia/Hypoplasia of the distal phalanges of the toes (18); Aplasia/Hypoplasia of the middle phalanges of the toes (8); Aplasia/Hypoplasia of the phalanges of the 2nd toe (4); Aplasia/Hypoplasia of the phalanges of the 3rd toe (4); Aplasia/Hypoplasia of the phalanges of the 4th toe (3); Aplasia/Hypoplasia of the phalanges of the 5th toe (5); Aplasia of the phalanges of the toes (9); Hypoplasia of the phalanges of the toes (9)

Genes with this phenotype in their diseases (3):
- WNT7A (Wnt family member 7A): phocomelia, Schinzel type (OMIM:276820, frequent)
- TP63 (tumor protein p63): split hand-foot malformation 4 (OMIM:605289)
- PIGL (phosphatidylinositol glycan anchor biosynthesis class L): CHIME syndrome (ORPHA:3474, frequent)

Further genes annotated to more specific terms (29):
- ACVR1 (activin A receptor type 1)
- ARID1B (AT-rich interaction domain 1B)
- ARSL (arylsulfatase L)
- ATP6V1B2 (ATPase H+ transporting V1 subunit B2)
- BMPR1B (bone morphogenetic protein receptor type 1B)
- EOGT (EGF domain specific O-linked N-acetylglucosamine transferase)
- ERF (ETS2 repressor factor)
- FIG4 (FIG4 phosphoinositide 5-phosphatase)
- GDF5 (growth differentiation factor 5)
- GPC4 (glypican 4)
- HOXA13 (homeobox A13)
- HOXD13 (homeobox D13)
- IHH (Indian hedgehog signaling molecule)
- KCNH1 (potassium voltage-gated channel subfamily H member 1)
- KCNN3 (potassium calcium-activated channel subfamily N member 3)
- LMNA (lamin A/C)
- MAP3K20 (mitogen-activated protein kinase kinase kinase 20)
- NOG (noggin)
- PIGF (phosphatidylinositol glycan anchor biosynthesis class F)
- PTHLH (parathyroid hormone like hormone)
- RAB23 (RAB23, member RAS oncogene family)
- RIPK4 (receptor interacting serine/threonine kinase 4)
- ROR2 (ROR family WNT receptor 2)
- SMARCA4 (SWI/SNF related BAF chromatin remodeling complex subunit ATPase 4)
- TBC1D24 (TBC1 domain family member 24)
- TBX5 (T-box transcription factor 5)
- TRPV4 (transient receptor potential cation channel subfamily V member 4)
- VAC14 (VAC14 component of PIKFYVE complex)
- WLS (Wnt ligand secretion mediator)
